Organism: Homo sapiens
Source: Human Phenotype Ontology gene annotations

Genes with this phenotype in their diseases (37):
- ANAPC1 (anaphase promoting complex subunit 1): Rothmund-Thomson syndrome type 1 (OMIM:618625, 5/10)
- BRAF (B-Raf proto-oncogene, serine/threonine kinase): cardiofaciocutaneous syndrome 1 (OMIM:115150)
- CWC27 (CWC27 spliceosome associated cyclophilin): metaphyseal chondrodysplasia-retinitis pigmentosa syndrome (OMIM:250410, 2/10); Brachydactyly-short stature-retinitis pigmentosa syndrome (ORPHA:166035, occasional)
- DCLRE1C (DNA cross-link repair 1C): Omenn syndrome (OMIM:603554, 1/1)
- DSP (desmoplakin): Lethal acantholytic erosive disorder (ORPHA:158687, frequent)
- EDA (ectodysplasin A): X-linked hypohidrotic ectodermal dysplasia (OMIM:305100)
- EDARADD (EDAR associated via death domain): ectodermal dysplasia 11B, hypohidrotic/hair/tooth type, autosomal recessive (OMIM:614941, 2/2)
- FGF10 (fibroblast growth factor 10): lacrimoauriculodentodigital syndrome 3 (OMIM:620193, 1/2)
- FRAS1 (Fraser extracellular matrix complex subunit 1): Fraser syndrome 1 (OMIM:219000)
- GJB2 (gap junction protein beta 2): ichthyosis, hystrix-like, with hearing loss (OMIM:602540)
- HOXC13 (homeobox C13): ectodermal dysplasia 9, hair/nail type (OMIM:614931, 4/4)
- HR (HR lysine demethylase and nuclear receptor corepressor): Alopecia universalis (ORPHA:701, very frequent); alopecia universalis congenita (OMIM:203655, 11/11)
- JUP (junction plakoglobin): Lethal acantholytic erosive disorder (ORPHA:158687, frequent)
- KRAS (KRas proto-oncogene, GTPase): cardiofaciocutaneous syndrome 1 (OMIM:115150)
- KRT85 (keratin 85): ectodermal dysplasia 4, hair/nail type (OMIM:602032, 8/8)
- LMNA (lamin A/C): LMNA-related cardiocutaneous progeria syndrome (ORPHA:363618, very frequent); Mandibuloacral dysplasia with type A lipodystrophy (ORPHA:90153, occasional)
- LRP1 (LDL receptor related protein 1): keratosis pilaris atrophicans (OMIM:604093, 4/4)
- MAP2K1 (mitogen-activated protein kinase kinase 1): cardiofaciocutaneous syndrome 1 (OMIM:115150)
- MAP2K2 (mitogen-activated protein kinase kinase 2): cardiofaciocutaneous syndrome 1 (OMIM:115150)
- MBTPS2 (membrane bound transcription factor peptidase, site 2): IFAP syndrome 1, with or without BRESHECK syndrome (OMIM:308205)
- ODC1 (ornithine decarboxylase 1): Global developmental delay-alopecia-macrocephaly-facial dysmorphism-structural brain anomalies syndrome (ORPHA:544488, occasional)
- PHGDH (phosphoglycerate dehydrogenase): Neu-Laxova syndrome 1 (OMIM:256520)
- PKP1 (plakophilin 1): epidermolysis bullosa simplex due to plakophilin deficiency (OMIM:604536, 1/1)
- POLR1B (RNA polymerase I subunit B): Treacher-Collins syndrome (ORPHA:861, frequent)
- POLR1C (RNA polymerase I and III subunit C): Treacher-Collins syndrome (ORPHA:861, frequent)
- POLR1D (RNA polymerase I and III subunit D): Treacher-Collins syndrome (ORPHA:861, frequent)
- POLR3A (RNA polymerase III subunit A): Wiedemann-Rautenstrauch syndrome (OMIM:264090, 1/3)
- RAG1 (recombination activating 1): Omenn syndrome (OMIM:603554, 1/1)
- RAG2 (recombination activating 2): Omenn syndrome (OMIM:603554, 1/1)
- RECQL4 (RecQ like helicase 4): Rothmund-Thomson syndrome type 2 (OMIM:268400, 1/3)
- RIPK4 (receptor interacting serine/threonine kinase 4): Bartsocas-Papas syndrome 1 (OMIM:263650)
- RNU12 (RNA, U12 small nuclear): Craniosynostosis-anal anomalies-porokeratosis syndrome (ORPHA:85199, very frequent)
- SOX18 (SRY-box transcription factor 18): hypotrichosis-lymphedema-telangiectasia-renal defect syndrome (OMIM:137940, 14/14); hypotrichosis-lymphedema-telangiectasia syndrome (OMIM:607823, 4/4); Hypotrichosis-lymphedema-telangiectasia-renal defect syndrome (ORPHA:69735, very frequent)
- TCOF1 (treacle ribosome biogenesis factor 1): Treacher Collins syndrome 1 (OMIM:154500, 3/3); Treacher-Collins syndrome (ORPHA:861, frequent)
- TP63 (tumor protein p63): ankyloblepharon-ectodermal defects-cleft lip/palate syndrome (OMIM:106260)
- TWIST2 (twist family bHLH transcription factor 2): Ablepharon macrostomia syndrome (ORPHA:920, very frequent); ablepharon macrostomia syndrome (OMIM:200110, 2/10)
- ZMPSTE24 (zinc metallopeptidase STE24): restrictive dermopathy 1 (OMIM:275210)

Further genes annotated to more specific terms (2):
- SF3B4 (splicing factor 3b subunit 4)
- RECQL (RecQ like helicase)

Phenotype: Absent eyelashes
Lack of eyelashes.
Identifier: HP:0000561
Synonyms: Atrichia of eyelashes; Failure of development of eyelashes
Parent terms: is a Absent facial hair; is a Sparse or absent eyelashes
Child terms with annotated genes: Absent lower eyelashes (3)
